GO term: rhombomere 3 formation
Species: Mus musculus
Database: Gene Ontology annotations
Description: The process that gives rise to rhombomere 3. This process pertains to the initial formation of a structure from unspecified parts. Rhombomeres are transverse segments of the developing rhombencephalon. Rhombomeres are lineage restricted, express different genes from one another, and adopt different developmental fates. Rhombomeres are numbered in anterior to posterior order.
Identifier: GO:0021660
Parent terms: is a rhombomere formation; part of rhombomere 3 morphogenesis
Aspect: biological process
Evidence codes: IMP mutant phenotype

Genes annotated directly (1):
- Egr2 (early growth response 2): acts upstream of or within, IMP (results in formation of rhombomere 3) PMID:7903221
